GO term: sphingomyelin biosynthetic process
Species: Drosophila melanogaster
Database: Gene Ontology annotations
Description: The chemical reactions and pathways resulting in the formation of sphingomyelin, N-acyl-4-sphingenyl-1-O-phosphorylcholine.
Identifier: GO:0006686
Synonyms: sphingomyelin anabolism; sphingomyelin biosynthesis; sphingomyelin formation; sphingomyelin synthesis
Parent terms: is a sphingomyelin metabolic process; is a phospholipid biosynthetic process; is a sphingolipid biosynthetic process
Aspect: biological process
Evidence codes: NAS non-traceable author statement

Genes annotated directly (1):
- SMSr (Sphingomyelin synthase related): involved in, NAS PMID:14685263
